# Dynein heavy chain, coiled coil stalk

Organism: Homo sapiens
Source: Harmonizome dataset InterPro Predicted Protein Domain Annotations
Set type: protein domain
Association: protein-protein domain associations by sequence similarity to domain signatures
Measurement: association by computational motif search

Genes (14):
DNAH1, DNAH10, DNAH11, DNAH14, DNAH2, DNAH3, DNAH5, DNAH6, DNAH7, DNAH8, DNAH9, DNHD1, DYNC1H1, DYNC2H1

Link: https://www.ebi.ac.uk/interpro/entry/IPR024743
